MAP kinase kinase kinase kinase activity
Saccharomyces cerevisiae S288C, Gene Ontology annotations

Catalysis of the phosphorylation of serine and threonine residues in a mitogen-activated protein kinase kinase kinase (MAPKKK), resulting in activation of MAPKKK. MAPKKK signaling pathways relay, amplify and integrate signals from the plasma membrane to the nucleus in response to a diverse range of extracellular stimuli.

Identifier: GO:0008349
Synonyms: MAP4K activity; MAPKKKK
Parent terms: is a protein serine/threonine kinase activity
Aspect: molecular function
Evidence codes: IDA direct assay; IEA electronic annotation

Genes annotated directly (1):
- STE20 (mitogen-activated protein kinase kinase kinase kinase STE20): enables, IDA (part of MAPK cascade; has input STE11) PMID:7608157; IEA
